Organism: Homo sapiens
Source: Harmonizome dataset TargetScan Predicted Conserved microRNA Targets
Set type: microRNA
Association: target gene-microRNA associations predicted using conserved miRNA seed sequences
Measurement: association by computational motif search

Genes (638):
OMA1, FAM117B, NRARP, POU3F1, SNX24, SRSF12, BDNF, BCL2L11, FOXJ3, CDKN1B, NMNAT2, POU3F2, RAF1, TMEM14B, IGFBP5, ATP6V1A, SLC9A2, CCL20, SMAD7, ALG13, STK4, SHISA3, TMEM14C, FGB, CEP170,
ZBTB18, FKBP6, MKX, BMP2K, SCN4B, POSTN, WASHC5, UGCG, CNOT8, FBXO3, MYO1B, RGS18, SORCS2, STAT5B, SLC25A36, AAK1, ZNF217, CMSS1, YWHAZ, RUNDC3B, HORMAD1, MPPED2, SH3GLB1, ESYT2, KIRREL2,
CTPS1, LZTS1, TNFSF15, ATP10A, DIP2A, TNK2, USP15, FOXO1, PRRG1, TNFRSF17, CNPY2, TMEM178A, DNMT3B, HEATR5A, SDC2, KAT2B, KIF26B, EGLN3, VAT1L, EIF4A2, ANKRD27, PVALB, RAD52, SIK1, PCNP,
HOXB3, SCIN, PPP3CC, PAXIP1, CHD1, AP1S3, KCNQ3, MRPS23, RPRD1A, PTBP3, INHBB, VAPB, PRUNE1, PAG1, USB1, SEMA6D, PLPPR5, NPHP4, UBR2, ITPR1, SH3BP4, OSBPL6, MEIS2, MARCHF5, EDEM1,
TMEM178B, TIAM1, IGSF3, AFF3, SIK3, MAN1A1, ADGRL3, SCAMP1, TMEM39A, SYT6, FRMPD4, ZFAND6, LRRC19, ATP6V0A2, ADAMTS9, ATG4C, N4BP1, MAP2K6, BRD10, PHYHIPL, PTPN4, KTN1, HNRNPH1, PHACTR2, NRG1,
ABHD3, SH3PXD2A, NEK7, AMPH, PLEKHA5, CAMK1D, VEZT, BTRC, RHEB, CDC42BPA, RELN, HAUS6, RADIL, FBXO33, SMNDC1, CAPRIN1, DNAJC16, USO1, MKLN1, EPG5, NKX2-5, KAT6A, ABHD2, PAIP1, ZFPM2,
IL1R1, ROBO2, NAMPT, THAP6, MECOM, ZCCHC14, CELF1, ATP2B1, FBXL4, BCOR, SNX29, BTF3L4, CDYL, RPGRIP1L, RIC3, CALD1, SEMA5A, DLG2, ZNF106, EN1, AGAP3, SSX2IP, SFRP1, PCDH11Y, SS18,
SGMS2, PRMT1, ZEB1, NEFM, DDX19A, TBC1D22B, GFI1, VSIG1, SACS, SLC17A5, DORIP1, ZFP36L1, NKTR, PRSS27, MAP3K2, CNBP, ELAVL2, DPF3, BRINP3, CSDE1, STAG1, UBAP1, GLI3, SNAP23, HOXA10,
CRTC2, ARFGEF3, CCDC6, REST, RPS6KA3, ARMC8, FGD4, DARS1, DMD, RBM14, EPHA3, RAB3GAP2, JUP, PRDM1, PIK3CD, ZSWIM6, PRR11, B4GALT5, DCLK1, TADA2B, ELOC, WNT7B, EREG, GPR158, CPSF6,
ADCYAP1, LMLN, DOCK4, DNAJA2, CPEB2, UBE3C, MBLAC2, ROBO1, SNX10, FBXW11, DPY19L1, PHOX2B, TUBGCP3, FBXO9, GNAI3, TLNRD1, JUN, STX2, HOXC6, FGF7, DNAJC18, PCDH19, CDK17, SLC20A1, CELSR3,
CILK1, RPL36A-HNRNPH2, HNRNPH2, ATP8A2, TMEM135, RYR3, STK3, RBBP5, VDAC2, KCTD18, ZNF710, KLHL42, NAP1L1, SCARB2, ARHGEF17, TMCC1, STK39, RFX7, PPP2R2C, CA5B, SELENOI, MYO5A, UBXN4, NCOA5, PHF8,
PDE10A, ADPGK, ECE1, ZMYM3, ELK4, KMT2D, DYNLL2, SCRN3, SETBP1, SAMD4B, CDV3, CLDN1, GNAI1, CDK6, ZBTB11, ADAMTS1, KDM6A, MRTFB, TMEM108, GPC3, MFN2, ARF4, UBA5, FCRL4, SHROOM4,
SLC18A2, CHL1, TAF2, DCUN1D5, RANBP2, CYBRD1, FOXN2, HIVEP1, PDIA3, LRP8, GLCCI1, UTS2B, ELOA, ANGEL2, SNTB2, ZNF503, PPP5C, GLIS3, SAMD12, TMED2, PBX1, RAPGEF5, KIAA1549, SCAF11, UBR3,
BICRAL, ARPP19, JUND, ATG16L1, RGS4, PCGF3, YAF2, CORO2A, AP4E1, XIAP, UBE2E3, UTY, ACSL3, SKAP2, GNPTAB, HOXA9, DESI2, SRSF6, GAREM1, SEC23IP, CARF, RNF114, SMYD1, PDCD6IP, ZMYND19,
CCNE2, MED14, PAX6, MCUR1, GLRX3, SORL1, AEBP2, SPRY1, NPAS2, ZNF329, BMPR1B, FHIP1B, ABHD10, TMEM201, ZNRF3, DOK4, BMF, NCBP3, FSTL5, FZD5, SLIT1, NLK, TLE4, UBE2QL1, CCN4,
REPS2, SLC25A25, NEDD4L, KNDC1, ARHGAP20, FAM91A1, GIPC2, PRDM2, IREB2, MORF4L2, SENP6, HELZ, MTURN, AGBL2, PTPRN2, IRS2, PAPOLG, CLTC, HNRNPUL2, VPS39, HBEGF, ZFP36L2, CSRNP3, LMTK2, BNC2,
FMR1, NHLH2, PSIP1, PALM2AKAP2, ZNF521, UBE2N, MYRIP, TBL1X, TRIL, HERC4, SOX9, SEMA7A, BRD1, FXR1, KLF15, MTSS1, GABPA, FGFR1, LCORL, ATXN7L1, MYNN, TOMM70, NFATC3, LIFR, SOX8,
MEOX2, PCGF5, PPM1A, RAB6A, CHST15, MYT1, C8orf44-SGK3, RORB, H3-3B, TAOK1, PUS7, NFIA, APPL1, CCND2, FCGR2B, SGK3, VPS41, CHIC1, ZDBF2, KRIT1, LRRC7, LYRM9, HIPK2, PPP3R1, CLOCK,
MEF2C, KCNE4, NRCAM, NRXN1, STRN, DLG5, DYRK1A, DDX17, EGR1, EIF2S3, SYNCRIP, TNRC6C, JADE2, GLIS2, PABIR1, CNKSR2, EIF4E, CAMSAP2, SBF2, CENPP, FOXP2, PDE8A, SETD1A, SRSF1, UBXN2B,
SATB1, TRAM1, ANK1, FMNL2, CCDC88C, SH3D19, BEND4, MN1, FBXW2, ZBTB8B, AKAP6, TRIQK, EYA3, EMCN, BCL11A, DIP2C, NCOR1, TM2D2, PSMD5, MSRB3, CLEC16A, DPYSL3, KCMF1, EIF1AX, TRPC5,
CCNY, STK38L, ZDHHC8, TMEM65, RAI1, UBE2W, PLCL1, TIA1, GOPC, GABRB3, DOK6, RCOR3, C11orf58, SEC63, LGSN, B4GALT6, TRAF6, PRDM15, FRS2, ARL5A, UNC45B, GARRE1, TTC17, INSYN2A, PIK3R3,
EIF3J, UVRAG, RRM2B, ATXN3, TGFBR1, ARMCX5-GPRASP2, GPRASP2, DUSP16, PLXNA1, SMAD4, GOSR1, INO80D, SPRED1, TBC1D12, DACH1, ZBTB24, TCF4, KCNK10, CDC50B, CWF19L1, AGFG1, PRELID3B, GRM1, OSTM1, IL6ST,
RIMS1, NDFIP1, ENAH, HCFC2, WWC2, TLL2, MAP3K13, ELAVL3, ZNF618, PDS5B, QKI, SPTBN1, PPIL6, SAMD8, KLHL5, AHR, ETV1, TRPS1, VPS36, ANKH, DGKB, TLL1, FOXP1, KY, SPRY3,
TMEM26, NFIX, KIF3B, POU2F1, DNM3, CABLES1, IGF1R, CREBZF, ESRRG, NFIB, ACVR1C, AGPAT5, IGF2BP1, KCNA1, PPP1R9A, ZIC1, CELF2, ZMYM2, PHIP, AKAP5, BPNT2, PEAK1, SOCS4, TNPO1, IKZF1,
CCDC141, ELL2, TMEM33, UBN2, RFLNB, PGM2L1, SLAIN2, HLF, MDFIC, RAG1, ULK2, KCNN3, MTDH, SYT2, ARID2, TFRC, UGGT1, APBB2, PHAX, CNTN2, PAIP2B, DUSP19, SRD5A3, TENT4B, RNF8,
UBE2H, PLEKHA6, SCAI, PRTG, SBNO1, MAST4, ANTXR2, LPCAT2, CNOT6L, MLEC, XYLT1, ETNK1, ZNF148

Gene set: hsa-miR-4803
Link: http://www.targetscan.org/cgi-bin/targetscan/vert_70/targetscan.cgi?mirg=hsa-miR-4803
